# thyroxine 5-deiodinase activity

Organism: Danio rerio
Source: Gene Ontology annotations
Aspect: molecular function
Evidence codes: IEA electronic annotation

Catalysis of the reaction: 3,3',5'-triiodo-L-thyronine + iodide + acceptor + H+ = L-thyroxine + acceptor-H2.

Genes annotated directly (2):
- dio3a (iodothyronine deiodinase 3a): enables, IEA
- dio1 (iodothyronine deiodinase 1): enables, IEA

Identifier: GO:0033798
Synonyms: inner ring-deiodinating pathway
Parent terms: is a oxidoreductase activity, acting on X-H and Y-H to form an X-Y bond
